GO term: type I interferon receptor binding
Species: Macaca mulatta
Database: Gene Ontology annotations
Description: Binding to an interferon-type I receptor, a heterodimeric complex composed of an alpha subunit (IFNAR1) and a beta subunit (IFNAR2).
Identifier: GO:0005132
Synonyms: interferon-alpha/beta receptor binding
Parent terms: is a cytokine receptor binding; is a protein-containing complex binding
Aspect: molecular function
Evidence codes: IBA biological aspect of ancestor; IEA electronic annotation

Genes annotated directly (1):
- IFNK (interferon kappa): enables, IBA; IEA

Genes annotated directly: enables, IBA (10):
LOC694631, LOC711329, LOC710487, IFNA13, IFNA10, LOC106995851, LOC710751, LOC709755, IFNB1, LOC710568
